# mitochondrial large ribosomal subunit assembly

Organism: Homo sapiens
Source: Harmonizome dataset GO Biological Process Annotations 2025
Set type: biological process
Association: gene-biological process associations from curated gene annotations
Measurement: association by literature curation

Genes (8):
DDX28, MIURF, DHX30, RCC1L, FASTKD2, MTG2, MRM2, MTG1

Link: http://amigo.geneontology.org/amigo/term/GO:1902775
